Adipose-L2-hASPC5
Homo sapiens, Enrichr library Azimuth 2023

Set type: marker genes of a cell type
Resource: https://azimuth.hubmapconsortium.org/

Genes (9):
DCN PDZRN4 ANK2 NOX4 KAZN DCLK1 LINC02511 NOVA1 COL1A2
